Organism: Mus musculus
Source: Alliance of Genome Resources disease annotations
Evidence codes: IEA electronic annotation

Associated genes (1):
- Hikeshi (heat shock protein nuclear import factor): implicated via orthology, IEA based on HIKESHI (Hsa)

Disease: hypomyelinating leukodystrophy 13
A hypomyelinating leukodystrophy characterized by autosomal recessive inheritance of infantile onset of delayed psychomotor development, axial hypotonia, and spasticity associated with delayed myelination and periventricular white matter abnormalities that has material basis in homozygous mutation in the C11ORF73 gene on chromosome 11q14.
Identifier: DOID:0060795
Synonyms: HIKESHI-RELATED CONDITION; HLD13
Parent terms: is a autosomal recessive disease; is a hypomyelinating leukodystrophy
